Disease: Goldenhar syndrome
Species: Homo sapiens
Database: Alliance of Genome Resources disease annotations
Description: A syndrome that is characterized by incomplete development of the ear, nose, soft palate, lip, and mandible. It is associated with anomalous development of the first branchial arch and second branchial arch.
Identifier: DOID:2907
Synonyms: CFM1; Craniofacial Microsomia; craniofacial microsomia 1; craniofacial microsomias; Facioauriculovertebral Dysplasia; facioauriculovertebral dysplasias
Parent terms: is a syndrome; is a Mandibulofacial Dysostosis
Evidence codes: IAGP association of genotype and phenotype; IEA electronic annotation

Associated genes (12):
- SF3B2 (splicing factor 3b subunit 2): implicated, IAGP
- ZIC3 (Zic family zinc finger 3): implicated via orthology, IEA based on Zic3 (Mmu)
- FRK (fyn related Src family tyrosine kinase): implicated via orthology, IEA based on src-2 (Cel)
- YES1 (YES proto-oncogene 1, Src family tyrosine kinase): implicated via orthology, IEA based on src-1 (Cel), src-2 (Cel)
- FYN (FYN proto-oncogene, Src family tyrosine kinase): implicated via orthology, IEA based on src-1 (Cel), src-2 (Cel)
- BLK (BLK proto-oncogene, Src family tyrosine kinase): implicated via orthology, IEA based on src-1 (Cel), src-2 (Cel)
- FOXI3 (forkhead box I3): implicated via orthology, IEA based on Foxi3 (Mmu)
- HCK (HCK proto-oncogene, Src family tyrosine kinase): implicated via orthology, IEA based on src-1 (Cel), src-2 (Cel)
- LYN (LYN proto-oncogene, Src family tyrosine kinase): implicated via orthology, IEA based on src-1 (Cel), src-2 (Cel)
- SRC (SRC proto-oncogene, non-receptor tyrosine kinase): implicated via orthology, IEA based on src-1 (Cel), src-2 (Cel)
- LCK (LCK proto-oncogene, Src family tyrosine kinase): implicated via orthology, IEA based on src-1 (Cel)
- FGR (FGR proto-oncogene, Src family tyrosine kinase): implicated via orthology, IEA based on src-2 (Cel)
